Relations of Homo sapiens GTF2A1L in curated interaction databases, through Pathway Commons

GTF2A1L interacts with ASCL3 (HPRD) [PMID 11784080]; ATF4 (IntAct/BioGRID) [PMID 20211142]; CEBPE (IntAct/BioGRID) [PMID 20211142]; CSNK2A1 (HPRD) [PMID 12107178]; CSNK2A2 (HPRD) [PMID 12107178]; EMX1 (IntAct/BioGRID) [PMID 20211142]; EMX2 (IntAct/BioGRID) [PMID 20211142]; FBL (HPRD) [PMID 10648622]; FTSJ1 (HPRD) [PMID 10648622]; GAB1 (IntAct/BioGRID) [PMID 25416956]; HMG20A (IntAct/BioGRID) [PMID 20211142]; HOXA5 (IntAct/BioGRID) [PMID 20211142]; HOXC11 (IntAct/BioGRID) [PMID 20211142]; HOXC9 (IntAct/BioGRID) [PMID 20211142]; ID3 (HPRD) [PMID 8759016]; MAFF (IntAct/BioGRID) [PMID 20211142]; MAFG (IntAct/BioGRID) [PMID 20211142]; NKX2-3 (IntAct/BioGRID) [PMID 20211142]; PAX9 (IntAct/BioGRID) [PMID 20211142]; RBFOX2 (IntAct/BioGRID) [PMID 20211142]; SIX6 (IntAct/BioGRID) [PMID 20211142]; SUB1 (HPRD) [PMID 9482861]; TBP (BioGRID) [PMID 12107178]; TLX2 (IntAct/BioGRID) [PMID 20211142]; TLX3 (IntAct/BioGRID) [PMID 20211142].
GTF2A1L interacts with ZBTB3 (IntAct/BioGRID) [PMID 20211142].